Organism: Bos taurus
Source: Gene Ontology annotations
Aspect: molecular function
Evidence codes: IEA electronic annotation

Genes annotated directly (1):
- GSTZ1 (glutathione S-transferase zeta 1): enables, IEA

GO term: maleylacetoacetate isomerase activity
Catalysis of the reaction: 4-maleylacetoacetate = 4-fumarylacetoacetate.
Identifier: GO:0016034
Parent terms: is a cis-trans isomerase activity
